# PMC3170456__F1

Organism: Homo sapiens
Source: Harmonizome dataset PFOCR Pathway Figure Associations 2024
Set type: pathway
Association: protein-pathway associations extracted from figures in published literature
Measurement: association by literature curation

Autophagy in Cancer: Therapeutic Implications (Pathway Figure Optical Character Recognition, )

Genes (14):
ATG10 ATG12 ATG13 ATG3 ATG5 ATG7 BCL2 LAMP2 MLST8 MTOR PML PTEN TSC1 TSC2

Study: PMC3170456
Link: https://pfocr.wikipathways.org/figures/PMC3170456__F1.html
